Organism: Homo sapiens
Source: ChEA3 tissue library, ovary
Content: genes co-expressed with the factor in samples of this tissue

Co-expressed genes (300):
RP11-544M22.13, SOX4, ZNF165, BROX, TBC1D22B, MTPAP, SNRPEP2, PPP1CB, F11R, IQCK, SGPL1, DEDD, TMEM265, POLR1C, ABI1, BCL10, CCDC167, RAP2B, TMPRSS3, PLAUR, TSTD1, RP11-111F16.2, CACUL1, OCLN, MPZL2,
TRAF3IP2, RP11-1035H13.3, ELF3, OSER1, RSAD2, RP11-90O23.1, LDHAP4, RP11-288E14.2, CXADR, CLDN7, MPZL3, S1PR2, CHP1, RP11-420H19.3, RPL7P61, RP11-762I7.5, NT5DC3, CFAP126, RP11-577H5.5, RP11-777J24.1, DAAM1, MRPL14, ING3, RP11-615I16.1, SMIM22,
B3GALT1, LAMTOR3, SLC25A5P1, RP11-157L10.1, RP11-886H22.1, FAAH2, EIF4E, S100A11, DCP1A, RFXANK, MEA1, EFNA1, CD9, RPL32P26, DDX47, ATP6V1G1, IL1RN, ETV3, PET100, FOXO3, SELENOK, MAD2L1BP, SUSD6, RAMAC, NAMPTP1,
TMEM217, CYSTM1, PAN3, PAFAH1B2, RCAN3, CDH1, MYO6, VAMP8, SERINC5, OCIAD2, SPCS2, DNALI1, TMPRSS4, SNX27, TMBIM6, COQ10B, AC025750.7, TMEM92, DDIT3, TIMM17A, EHF, S100A2, SERPINB5, NME5, RP11-49K24.6,
TXNP3, DAPP1, DPY30, TOR1AIP2, TMED4, TOB1, TMEM33, RPL7P51, STMP1, RPL21P12, C10orf95, KIAA0040, CH17-270A2.2, RIT1, UPK1B, C1orf116, TM4SF1, PIM1, NDUFC2-KCTD14, RPSAP52, CRIPT, B3GNT7, PARD6B, SCNM1, SLC6A14,
MLF1, CTC-281F24.2, IRF9, RP11-481E4.1, ARID5B, NGDN, SAT1, RP11-500M8.7, NCOA7, TES, YPEL5, RUBCN, PSME2, OST4, H3P12, KB-1090H4.2, DAZAP2, RP11-333A23.1, CREB3L4, HDAC9, DAD1, MAPK1IP1L, SH3YL1, DYNLRB2, S100A11P1,
KCNK1, USP2, RP11-553E24.1, GAPDHP66, GLUL, UBE2B, SEC23B, RPL5P35, ELOBP1, AC017079.4, DUSP10, LNX1, ST7, IFIT3, ARL6IP5, CCL20, TMEM59, RP1-181J22.1, TSPAN7, COX6A1, ACTG1P19, UFC1, IFITM1, MYL12BP2, RPL15P2,
SLC44A4, C1orf210, CNOT9, AC093107.7, RP11-134K1.2, CDC42, GPN1, UTS2, RP11-73B8.1, RP11-201K10.3, OSCP1, GNL2, RPL15P20, DERL2, PSENEN, ZBTB43, CLUL1, NAA20, PKIB, RPL21P33, ABHD16A, ANKRD37, SLC39A2, ESRP1, LMBRD1,
FAM76A, MAK, LAPTM4A, RP11-19G24.2, RBBP5, RBM8A, CD63, RP11-320P11.1, AL590763.16, TMEM258, RAB3D, RBM48, RP3-455J7.3, DGUOK, AC097523.1, SPCS2P4, CLDND1, LDHAP1, RPL21P2, HMGN2P4, LAMC2, RND3, PMS2P7, AC006483.5, AC013404.1,
PUM1, SDE2, SLX4IP, C6orf62, UTP11, RPL3P2, AC104308.2, DAMA-236L13.20, SEM1, RP11-367G18.2, ATP6V1F, ILF2, TMEM41A, CTC-260F20.3, VWA5A, RP11-40H20.5, EIF4EP2, LDHAP7, MMP10, RP11-16E23.4, PSME1, IKZF5, SLC30A7, TPI1P4, ACP1,
METTL18, TMEM35B, MYNN, APOBEC3B, NDUFA7, IAH1, GABARAPL2, DEFB4A, CASP2, HCST, RPL7P13, DNAJC3, RP11-972L6.2, RP11-378G13.2, NDUFA12, HIGD1A, CNOT4, HILPDA, RP11-57G10.1, GNG5, ERV3-1, KLF7P1, IMMP2L, TMEM45B, DOK5,
SERF2, CTD-2552B11.3, TRAF6, NBDY, PSME2P2, TMBIM4, ELF1, TPI1, SMPDL3B, PGM2L1, RP11-219I21.1, SPCS2P1, RPL21P47, HMGCL, SKP1, USP4, RP1-95L4.3, NMI, CXorf49, CXorf49B, OARD1, LAMP2, ANXA3, BAG5, SLC25A5P2

Transcription factor: IRF6 (interferon regulatory factor 6)
